Organism: Homo sapiens
Source: Enrichr library Rare Diseases GeneRIF ARCHS4 Predictions
Set type: genes associated with a disease
Resource: https://www.ncbi.nlm.nih.gov/gene/about-generif

Genes (200):
LRRC25 OSCAR H1-8 ARAP3 OMD SINHCAFP3 KPNA7 HHLA1 CXCL12 SFRP4 LILRB3 HDGFL1 BCL6 MCEMP1 SOHLH2 CNNM2 SIRPB1 SLCO2B1 GPSM3 CXCR2 ITGAX CSF2RB CLEC4E FCGR1CP TAC3
KCNJ2 CSF1R GLT1D1 C11orf40 LILRA6 CD84 TUBB8P4 AOC2 ZDHHC18 TUBBP5 CHAD KCNJ3 NCF1B BCRP3 TRIM77 FGR PILRA LLNLF-173C4.2 BRI3 DMRTB1 CEACAM3 LILRA2 TREML2 C5AR1 CSF3R
THEMIS2 FFAR2 TUBB8P7 SPG7 UBXN6 PABPN1L BCL2L10 LITAF EZHIP TLR2 PLXDC2 VSIR FRAT2 SIGLEC9 ALOX5 CCR1 MLN HSF2BP FAM157A CCR3 WEE2 SLC12A9 VNN2 GTF2A1L IL1R2
FCGR3B TMEM91 PACSIN2 PRRG3 WAS KHDC3L SIGLEC14 APOBEC3A GMIP ZSWIM4 SLC11A1 BOD1 ACCSL EBLN1 SECTM1 HCK NLRP12 NEUROD2 PTAFR RPS6KA6 PPM1M SIGLEC5 NCF2 COL10A1 DMP1
AQP9 ARRB2 TECTA NLRP13 MMP25 SOST PROK2 MSRB1 GDF9 EIF2S2P4 REC114 CXCR1 NCF1C CYTH4 VASP RP1-253B10.1 NLRP9 TCIRG1 TNFSF12-TNFSF13 STAG2 ZNF840P R3HDM4 KCNJ15 DOK3 YBX1P2
RP11-206L10.2 FPR2 NLRP11 ADAM8 HRH2 OOEP ATP5PDP2 NPL RP11-34P13.15 RP4-669L17.8 NLRP4 DPPA3 FCGR3A ANGPTL7 TNFRSF10C ADGRE5 SLC43A2 DYSF P2RY13 ZNF579 IFITM2 GMFB ARAP1 MKRN6P ABTB1
NCF1 NFAM1 SPI1 PLBD1 FPR1 MYO1F RP3-454G6.2 RASGRP4 PLEKHO2 NLRC4 CDA FCGR1A ATAD3C NADK AC018755.18 APOBR IBSP XKR8 MAFF FCGR1BP TUBB7P ACTL8 STEAP4 S100A12 SHISA5
MED25 GLIPR2 PROX1 RP11-325O24.5 CD14 DPPA5 FRAT1 CFAP58 NPM1P40 HK3 MEPE ITGAM ZNF302 SLC6A5 IRF2BPL LILRA5 BTG4 IGSF6 SLC15A3 IL17RA S100A9 MAP6 ADGRG3 CHST15 S100A8

Gene set: Hypophosphatasia
